# alpha-sialidase activity (GO:0016997)

Organism: Homo sapiens
Source: miEAA, GO Annotations indirect mature

microRNAs (14):
hsa-let-7a-5p, hsa-miR-1229-3p, hsa-miR-1245b-5p, hsa-miR-125b-5p, hsa-miR-1295b-3p, hsa-miR-1303, hsa-miR-155-5p, hsa-miR-2861, hsa-miR-3142, hsa-miR-4719, hsa-miR-4731-3p, hsa-miR-4801, hsa-miR-580-5p, hsa-miR-6830-5p
